Organism: Homo sapiens
Source: DisGeNET, all sources
Class: Disease or Syndrome

Score 0.1 to 0.3 (25):
CHN1, COL7A1, CTBP1, EDNRA, EYA1, FGFR2, LETM1, MECP2, POR, RPL26, SIX1, TBX15, WHCR, NSD2, MAFB, MED12, SF3B4, CPLX1, SOST, GMNN, FGFRL1, PORCN, COL25A1, B3GLCT, SIX5

Disease: Stenosis of external auditory canal
UMLS: C0395837
